GO term: RQC complex
Species: Aspergillus nidulans FGSC A4
Database: Gene Ontology annotations
Description: A multiprotein complex that forms a stable complex with large ribosomal subunits (60S in eukaryotes and 50S in prokaryotes) containing stalled polypeptides and triggers their degradation (ribosomal quality control). In budding yeast, this complex includes Cdc48p, Rkr1p, Tae2p, Rqc1p, Npl4p and Ufd1p proteins.
Identifier: GO:1990112
Synonyms: ribosome quality control complex; ribosome-bound quality control complex
Parent terms: is a protein-containing complex
Aspect: cellular component
Evidence codes: IBA biological aspect of ancestor; IEA electronic annotation

Genes annotated directly (4):
- ANIA_10769 (putative DUF814 domain protein): part of, IBA
- ANIA_05721 (transcriptional repressor TCF25 family protein): part of, IBA
- npl4 (nuclear protein localization protein 4): part of, IEA
- ANIA_09437 (ubiquitin-protein ligase RKR1): part of, IBA; IEA
